SUMO activating enzyme complex
Saccharomyces cerevisiae S288C, Gene Ontology annotations

A conserved heterodimeric complex with SUMO activating enzyme activity.

Identifier: GO:0031510
Synonyms: SAE; SUMO E1 activator enzyme complex
Parent terms: is a nuclear protein-containing complex; is a catalytic complex
Aspect: cellular component
Evidence codes: IBA biological aspect of ancestor; IPI physical interaction

Genes annotated directly (2):
- AOS1 (E1 ubiquitin-activating protein AOS1): part of, IPI PMID:20164921; IPI with UBA2 PMID:9312010; IBA
- UBA2 (E1 ubiquitin-activating protein UBA2): part of, IPI PMID:20164921; IPI with AOS1 PMID:9312010; IBA
